# maturation of LSU-rRNA from tricistronic rRNA transcript (SSU-rRNA, 5.8S rRNA, LSU-rRNA)

Organism: Candidozyma auris
Source: Gene Ontology annotations
Aspect: biological process
Evidence codes: IEA electronic annotation

Any process involved in the maturation of a precursor Large SubUnit (LSU) ribosomal RNA (rRNA) molecule into a mature LSU-rRNA molecule from the pre-rRNA molecule originally produced as a tricistronic rRNA transcript that contains the Small Subunit (SSU) rRNA, 5.8S rRNA, and Large Subunit (LSU) in that order from 5' to 3' along the primary transcript.

Genes annotated directly (1):
- B9J08_004574: acts upstream of or within, IEA

Identifier: GO:0000463
Parent terms: is a maturation of LSU-rRNA
